M059K
Homo sapiens, Harmonizome dataset DepMap CRISPR Gene Dependency

Glioblastoma cell line (Cancer Dependency Map)

Link: https://depmap.org/portal/cell_line/ACH-000152
Set type: cell line
Association: gene-cell line associations by sensitivity of cell line to gene knockdown
Measurement: relative cell proliferation

Genes (390):
MTPN, FRMD4A, GIT2, DUSP1, FOXR2, WASL, MYOM3, GJB4, GNAL, SNX20, EDNRA, RASL11A, KDM6B, PTGR1, MATN4, FBXW10B, ST18, MIEF2, ALDH3A1, DCAF8L2, ASB17, HPN, BTBD17, RNF150, MBOAT4,
SDK1, USP14, NBL1, WFDC5, AKR1C2, LGALS3, HSPG2, PPM1N, GCDH, CAVIN3, CAPN12, OCA2, SPARC, MYO9A, RAD18, NPW, MATCAP1, FFAR4, NEBL, CGB7, C6orf163, HFM1, TAS1R2, RNFT1, IGF1,
MRTFB, FAM234A, ARHGEF19, PTGDR, SPAG17, ECHDC2, PTK7, GARRE1, PRDX1, ACSM2B, OR6X1, AKT1S1, EFNA2, IMPA2, NFE2L1, MCCC1, EPHA8, CHST12, PI15, AIG1, HOXD10, TSPEAR, FBXO40, SCYL2, FHL5,
PCSK9, GPR88, HADH, LLGL1, OR8K1, E2F4, CYP7A1, BOD1, CNIH1, COLGALT1, H1-0, UBQLNL, LMNB1, DDX53, SLC5A7, ABCA4, UBXN7, APEX2, DUSP18, LCE1D, BICDL1, TOR1AIP1, LONRF3, SEC61A2, PEAK1,
FGD2, ZNF610, RAB11FIP2, CEP85L, POU1F1, GP2, SPATA7, NT5C3B, FZD9, KAT14, SETD6, RGR, UBALD1, CD200R1L, AUNIP, SPACA1, PRKAR1A, SURF4, MAPK14, VPS26B, HDAC11, AARSD1, TSNAXIP1, KLHDC7A, ELK1,
ABHD8, ALDH16A1, YPEL2, PTPRG, PLEKHA5, DGKE, SELENOP, DMKN, ANKRD66, VDAC2, PLAA, COL11A1, DAB2, TMEM259, GID4, ZZZ3, XAF1, COL5A2, GNLY, KIF2B, SIAH1, CEBPD, ADAM9, CCL8, NUMBL,
CCDC144A, PROB1, CNEP1R1, OR10H3, FGFR1OP2, MBD5, KCNA3, FAM149B1, RNF130, TOM1L2, CCS, PARP1, GSX2, UNG, FAM114A2, HS3ST3A1, TRAPPC6A, CDC42BPB, SORBS1, WIPI1, CEMP1, PHF3, BTBD6, SHMT1, SETD5,
SIDT2, PMEPA1, CD300E, ERI2, ULK2, RNF133, DBN1, ITGB3, LARGE1, CALCA, ZNF653, NAV1, CNTN1, LEMD3, KCNRG, TM2D1, TBC1D9B, ATF7, PARP3, ACSF2, RBFOX1, KIFC1, VASP, TAL2, GOPC,
GPATCH8, RNF43, LRRC46, NDFIP2, ZNF578, XIRP2, JAG1, PAPSS2, NDNF, TMEM139, DNAJC16, RNF111, LARP1, F5, GCAT, CARMIL2, BNIP5, POTED, AKR1B15, ZNF181, DAPK1, MECP2, SLC17A8, POTEH, GOLIM4,
CIPC, ARFGEF1, MEIOC, KDF1, FLNC, GLT1D1, SAXO4, JAKMIP2, PI16, SACK1A, FOXO3B, C14orf93, NUDT10, ZIK1, OR1J4, PRRC2C, DTWD1, LAMA4, FBXO42, BSX, OR2T4, CAMKMT, CLEC4E, OR6B1, OR2AT4,
DOCK3, OR2D3, CDYL, CYREN, FGFR1, PAX6, GNB2, GARIN3, SPO11, LELP1, PITHD1, TREM1, PLOD1, GPR65, PTGER1, AKR7A3, SCPEP1, E2F3, BTN3A1, PAK2, TM2D2, ZNF804B, TEX101, RAB11FIP4, WNT6,
R3HDML, BRCA1, ADA2, HSPB1, CA10, WFDC2, POC1B, CBLL1, NOL4, LIG1, NAB2, OR5T2, OR1N2, RHBDD3, RGS9BP, IBTK, LIPH, FNDC8, FGFBP1, TUB, ZSWIM7, DCC, EXOC4, REV1, RIPPLY3,
NCKAP5L, CYP8B1, DNAJC22, FAM47E, SLC52A1, HCRTR2, OR6B2, DHRS12, NEFH, ACTL10, INTS13, GABRR1, LARP1B, POFUT3, VWDE, IFNE, PCDHA9, UBE2V2, CMTM2, TEX47, COX4I2, FBXO31, ESCO2, MUC16, SPIC,
AQP5, TRIM56, S100A1, HAO2, SPECC1L, RBIS, REG4, CRAT, FERD3L, NSRP1, DYNLT5, ARHGAP9, DNAH2, SCRT1, CSGALNACT1, NUP35, CLHC1, OXGR1, CORT, RRAGB, TAMALIN, RPGR, GIMAP5, ACSL3, PRDX2,
LRP2, RASL10B, CDV3, PCDHA2, C6orf15, YEATS2, MICAL1, OR52E6, DIDO1, CEACAM21, KCNG2, GJB2, GFRAL, CCDC90B, SHOX2, GPRC6A, BBS2, CELA1, SATL1, NR1D1, STK32A, FMNL1, TBC1D28, POLR1D, EXPH5,
ZBTB39, NUP58, SYTL2, DLX3, MTFR1, EXTL3, KLHL40, PCDH20, FOXG1, FAHD1, POTEM, ACTN1, PNISR, ARRDC4, RPRD2
